Organism: Homo sapiens
Source: miEAA, miRTarBase mature

microRNAs (22):
- hsa-miR-586
- hsa-miR-130b-3p
- hsa-miR-98-5p
- hsa-miR-4709-5p
- hsa-miR-6715b-3p
- hsa-miR-3666
- hsa-miR-301b-3p
- hsa-miR-4295
- hsa-miR-301a-3p
- hsa-miR-1277-5p
- hsa-miR-6771-3p
- hsa-miR-448
- hsa-miR-5003-5p
- hsa-miR-152-3p
- hsa-miR-148b-3p
- hsa-miR-130a-3p
- hsa-miR-6715a-3p
- hsa-miR-148a-3p
- hsa-miR-598-3p
- hsa-miR-454-3p
- hsa-miR-5011-5p
- hsa-miR-190a-3p

microRNA set: DTX4
